GO term: catecholamine catabolic process
Species: Mus musculus
Database: Gene Ontology annotations
Description: The chemical reactions and pathways resulting in the breakdown of any of a group of physiologically important biogenic amines that possess a catechol (3,4-dihydroxyphenyl) nucleus and are derivatives of 3,4-dihydroxyphenylethylamine.
Identifier: GO:0042424
Synonyms: catecholamine breakdown; catecholamine catabolism; catecholamine degradation
Parent terms: is a catecholamine metabolic process; is a catechol-containing compound catabolic process; is a biogenic amine catabolic process
Child terms with annotated genes: dopamine catabolic process (6)
Aspect: biological process
Evidence codes: IBA biological aspect of ancestor; IDA direct assay; IEA electronic annotation; ISO sequence orthology

Genes annotated directly (2):
- Comt (catechol-O-methyltransferase): involved in, IBA; IEA; ISO
- Tomt (transmembrane O-methyltransferase): involved in, IDA PMID:18794526; IBA; IEA

Further genes annotated to more specific terms (5):
Aldh2 Dbh Maoa Slc6a3 Sult1a1
